GO term: histone H3R2 arginine deiminase activity
Species: Mus musculus
Database: Gene Ontology annotations
Description: Catalysis of the reaction: H2O + histone H3 L-arginyl (position 2)= histone H3 L-citrullyl (position 2) + NH4+, resulting in histone H3 citrullination at position 2.
Identifier: GO:0140795
Synonyms: H3-R2 citrullination; histone H3-R2 arginine deiminase activity; histone-arginine deiminase activity (H3-R2 specific)
Parent terms: is a histone H3 arginine deiminase activity
Aspect: molecular function
Evidence codes: IEA electronic annotation; ISO sequence orthology

Genes annotated directly (1):
- Padi4 (peptidyl arginine deiminase, type IV): enables, IEA; ISO
